Organism: Mus musculus
Source: TFLink, small-scale evidence

Targets (4):
- Pbx2 (pre B cell leukemia homeobox 2): inferred by curator [TRRUST]; PMID 18560600, 29087512
- Pgk2 (phosphoglycerate kinase 2): inferred by curator [TRRUST]; PMID 29087512, 17875925
- Ptpn6 (protein tyrosine phosphatase, non-receptor type 6): inferred by curator [TRRUST]; PMID 20864515, 29087512
- Syp (synaptophysin): inferred by curator [TRRUST]; PMID 20864515, 29087512

Transcription factor: Pknox1 (Pbx/knotted 1 homeobox)
